Organism: Mus musculus
Source: miEAA, GO Annotations indirect mature

microRNAs (16):
- mmu-miR-34b-5p
- mmu-miR-223-3p
- mmu-miR-344d-3p
- mmu-miR-26a-5p
- mmu-miR-301b-3p
- mmu-miR-146a-5p
- mmu-miR-15a-5p
- mmu-miR-410-3p
- mmu-miR-17-5p
- mmu-miR-181a-5p
- mmu-miR-5101
- mmu-miR-425-5p
- mmu-miR-362-5p
- mmu-miR-129-5p
- mmu-miR-344e-3p
- mmu-miR-7b-5p

microRNA set: regulation of microtubule depolymerization (GO:0031114)
